Organism: Homo sapiens
Source: Harmonizome dataset GO Biological Process Annotations
Set type: biological process
Association: gene-biological process associations from curated gene annotations
Measurement: association by literature curation

Genes (15):
- TAF9B (TATA-box binding protein associated factor 9b)
- STEAP3 (STEAP3 metalloreductase)
- ZNF385A (zinc finger protein 385A)
- MUC1 (mucin 1, cell surface associated)
- CD74 (CD74 molecule)
- SIRT1 (sirtuin 1)
- MIF (macrophage migration inhibitory factor)
- TRIAP1 (TP53 regulated inhibitor of apoptosis 1)
- BCL2L12 (BCL2 like 12)
- ELL3 (elongation factor for RNA polymerase II 3)
- TP73 (tumor protein p73)
- ING2 (inhibitor of growth family member 2)
- CD44 (CD44 molecule (IN blood group))
- TAF9 (TATA-box binding protein associated factor 9)
- KDM1A (lysine demethylase 1A)

Gene set: regulation of intrinsic apoptotic signaling pathway in response to dna damage by p53 class mediator
Any process that modulates the frequency, rate or extent of intrinsic apoptotic signaling pathway in response to DNA damage by p53 class mediator. (Gene Ontology, GO_1902165)
Link: http://amigo.geneontology.org/amigo/term/GO:1902165
